Organism: Homo sapiens
Source: miEAA, miRTarBase mature

microRNAs (90):
hsa-miR-106b-3p, hsa-miR-1228-3p, hsa-miR-1237-3p, hsa-miR-1249-5p, hsa-miR-1250-3p, hsa-miR-1253, hsa-miR-1260a, hsa-miR-1260b, hsa-miR-129-5p, hsa-miR-1302, hsa-miR-1304-3p, hsa-miR-1307-3p, hsa-miR-134-5p, hsa-miR-138-1-3p, hsa-miR-143-5p, hsa-miR-149-5p, hsa-miR-151a-5p, hsa-miR-151b, hsa-miR-153-5p, hsa-miR-155-5p, hsa-miR-1827, hsa-miR-2276-3p, hsa-miR-24-3p, hsa-miR-3118, hsa-miR-3122,
hsa-miR-3125, hsa-miR-3150b-3p, hsa-miR-3156-3p, hsa-miR-3164, hsa-miR-3165, hsa-miR-3194-3p, hsa-miR-329-3p, hsa-miR-3613-3p, hsa-miR-362-3p, hsa-miR-3679-3p, hsa-miR-3913-5p, hsa-miR-3916, hsa-miR-3928-3p, hsa-miR-4258, hsa-miR-4284, hsa-miR-4297, hsa-miR-4298, hsa-miR-4312, hsa-miR-4438, hsa-miR-4638-5p, hsa-miR-4649-3p, hsa-miR-4659a-3p, hsa-miR-4659b-3p, hsa-miR-4677-3p, hsa-miR-4679,
hsa-miR-4701-5p, hsa-miR-4707-3p, hsa-miR-4784, hsa-miR-5001-3p, hsa-miR-504-3p, hsa-miR-5197-3p, hsa-miR-5581-5p, hsa-miR-5582-5p, hsa-miR-564, hsa-miR-5693, hsa-miR-5698, hsa-miR-5700, hsa-miR-6499-3p, hsa-miR-6513-5p, hsa-miR-6515-5p, hsa-miR-6741-3p, hsa-miR-6758-5p, hsa-miR-676-5p, hsa-miR-6765-3p, hsa-miR-6789-3p, hsa-miR-6796-3p, hsa-miR-6797-5p, hsa-miR-6808-3p, hsa-miR-6820-3p, hsa-miR-6825-3p,
hsa-miR-6847-5p, hsa-miR-6856-5p, hsa-miR-6859-5p, hsa-miR-6875-3p, hsa-miR-6880-5p, hsa-miR-6890-3p, hsa-miR-7151-3p, hsa-miR-7160-5p, hsa-miR-758-3p, hsa-miR-7847-3p, hsa-miR-7973, hsa-miR-8071, hsa-miR-887-5p, hsa-miR-891a-3p, hsa-miR-92a-3p

microRNA set: ERGIC1
